Organism: Homo sapiens
Source: miEAA, GO Annotations indirect mature

microRNAs (58):
- hsa-miR-4650-5p
- hsa-miR-6856-5p
- hsa-miR-548s
- hsa-miR-5688
- hsa-miR-5579-5p
- hsa-miR-26b-5p
- hsa-miR-148b-3p
- hsa-miR-4701-5p
- hsa-miR-3187-3p
- hsa-miR-7-1-3p
- hsa-miR-3529-3p
- hsa-miR-4501
- hsa-miR-7-2-3p
- hsa-miR-3127-5p
- hsa-miR-320a-3p
- hsa-miR-223-5p
- hsa-miR-5011-5p
- hsa-miR-3918
- hsa-miR-5580-3p
- hsa-miR-4755-3p
- hsa-miR-122-5p
- hsa-miR-382-5p
- hsa-miR-4665-3p
- hsa-miR-588
- hsa-miR-297
- hsa-miR-3065-5p
- hsa-miR-1277-5p
- hsa-miR-92a-3p
- hsa-miR-5583-3p
- hsa-miR-495-3p
- hsa-miR-504-5p
- hsa-miR-5000-5p
- hsa-miR-6867-5p
- hsa-miR-9-5p
- hsa-miR-193b-5p
- hsa-miR-4435
- hsa-miR-511-3p
- hsa-miR-567
- hsa-miR-1303
- hsa-miR-655-5p
- hsa-miR-16-5p
- hsa-miR-335-5p
- hsa-miR-4517
- hsa-miR-6758-5p
- hsa-miR-181a-5p
- hsa-miR-493-5p
- hsa-miR-483-5p
- hsa-miR-32-5p
- hsa-miR-3924
- hsa-miR-92b-3p
- hsa-miR-190a-3p
- hsa-miR-1908-3p
- hsa-miR-124-3p
- hsa-miR-1257
- hsa-miR-4756-3p
- hsa-miR-3919
- hsa-miR-19b-3p
- hsa-miR-19a-3p

microRNA set: dopamine metabolic process (GO:0042417)
